Organism: Drosophila melanogaster
Source: FlyBase phenotype annotations (phenotypic class, or the anatomical structure affected)

Genes whose perturbation gives this phenotype (1):
- btd (buttonhead): btd<XG> PMID:7915837; btd<XG> PMID:28306063

Phenotype: papilla organ
Multiply innervated sensillum of the lateral atrial wall of the larval foregut.
Identifier: FBbt:00002686
Synonyms: pao
Parent terms: is a larval mandibular segment sense organ; is a internal sensillum; is a embryonic/larval head sensillum; is a embryonic/larval foregut sensillum; part of larval foregut atrium
